ACETYLTHIOCHOLINE
Homo sapiens, Probes & Drugs

Targets (4):
- CHRNA4 (cholinergic receptor nicotinic alpha 4 subunit): biochemical pActivity 6.77
- POLB (DNA polymerase beta): biochemical pActivity 5.3
- BLM (BLM RecQ like helicase): biochemical pActivity 8.55
- NFO: biochemical pActivity 5.25
